Organism: Rattus norvegicus
Source: Rat Genome Database disease ontology annotations
Evidence codes: ISO sequence orthology

Genes annotated directly (1):
- Nrxn1 (neurexin 1): ISO from ClinVar PMID:16199547

Disease: CHROMOSOME 2p16.3 DELETION SYNDROME
Identifier: DOID:9001388
Parent terms: is a chromosomal deletion syndrome
